GO term: kisspeptin receptor binding
Species: Macaca mulatta
Database: Gene Ontology annotations
Description: Binding to a kisspeptin receptor.
Identifier: GO:0031773
Synonyms: G-protein coupled receptor 54 binding; hOT7T175 receptor binding; hypogonadotropin-1 receptor binding; KiSS-1 receptor binding; metastin receptor binding
Parent terms: is a neuropeptide receptor binding
Aspect: molecular function
Evidence codes: IBA biological aspect of ancestor

Genes annotated directly (1):
- KISS1 (KiSS-1 metastasis suppressor): enables, IBA
